Organism: Mus musculus
Source: Enrichr library MGI Mammalian Phenotype Level 4 2024
Set type: genes associated with a phenotype
Resource: http://www.informatics.jax.org/

Genes (36):
- Abl1 (Abl proto-oncogene 1, non-receptor tyrosine kinase)
- Ccr9 (C-C motif chemokine receptor 9)
- Arid3a (AT-rich interaction domain 3A)
- Arid5b (AT-rich interaction domain 5B)
- Atp11c (ATPase, class VI, type 11C)
- Bad (BCL2-associated agonist of cell death)
- Cxcl12 (C-X-C motif chemokine ligand 12)
- Cxcr4 (C-X-C motif chemokine receptor 4)
- Ebf1 (early B cell factor 1)
- Ets1 (Ets proto-oncogene 1, transcription factor)
- Flt3 (FMS-like tyrosine kinase 3)
- Flt3l (FMS-like tyrosine kinase 3 ligand)
- Fzd9 (frizzled class receptor 9)
- Hax1 (HCLS1 associated X-1)
- Htra2 (HtrA serine peptidase 2)
- Ifnb1 (interferon beta 1, fibroblast)
- Il6 (interleukin 6)
- Inpp5d (inositol polyphosphate-5-phosphatase D)
- Kat6a (K(lysine) acetyltransferase 6A)
- Kmt2e (lysine (K)-specific methyltransferase 2E)
- Lyl1 (lymphoblastomic leukemia 1)
- Nlk (nemo like kinase)
- Pik3r1 (phosphoinositide-3-kinase regulatory subunit 1)
- Polg (polymerase (DNA directed), gamma)
- Rad50 (RAD50 double strand break repair protein)
- Rnf8 (ring finger protein 8)
- Sh3bp2 (SH3-domain binding protein 2)
- Sox4 (SRY (sex determining region Y)-box 4)
- Spi1 (Spi-1 proto-oncogene)
- Tcf12 (transcription factor 12)
- Tcf3 (transcription factor 3)
- Tcf4 (transcription factor 4)
- Tet2 (tet methylcytosine dioxygenase 2)
- Twsg1 (twisted gastrulation BMP signaling modulator 1)
- Wbp1l (WW domain binding protein 1 like)
- Zbtb7a (zinc finger and BTB domain containing 7a)

Set: Decreased pro-B Cell Number MP:0008208
